# L-glutamate transmembrane transport

Organism: Schizosaccharomyces pombe
Source: Gene Ontology annotations
Aspect: biological process
Evidence codes: IBA biological aspect of ancestor

The directed movement of L-glutamate across a membrane by means of some agent such as a transporter or a pore.

Genes annotated directly (1):
- odc1 (2-oxoadipate/2-oxoglutarate transporter): involved in, IBA

Further genes annotated to more specific terms (1):
- avt5 (vacuolar amino acid transmembrane transporter Avt5)

Identifier: GO:0015813
Parent terms: is a L-glutamate import; is a L-alpha-amino acid transmembrane transport
Child terms with annotated genes: L-glutamate transmembrane import into vacuole (1)
